GO term: citrate secondary active transmembrane transporter activity
Species: Schizosaccharomyces pombe
Database: Gene Ontology annotations
Description: Enables the transfer of citrate from one side of a membrane to the other, up its concentration gradient. The transporter binds the solute and undergoes a series of conformational changes. Transport works equally well in either direction and is driven by a chemiosmotic source of energy. Secondary active transporters include symporters and antiporters.
Identifier: GO:0071913
Synonyms: citrate carrier activity
Parent terms: is a tricarboxylate secondary active transmembrane transporter activity; is a citrate transmembrane transporter activity
Child terms with annotated genes: citrate:2-oxoglutarate antiporter activity (1)
Aspect: molecular function
Evidence codes: IBA biological aspect of ancestor

Genes annotated directly (1):
- mce1 (citrate transporter): enables, IBA

Further genes annotated to more specific terms (1):
yhm2
